Gene list: BIOCARTA_LECTIN_PATHWAY
Species: Homo sapiens
Database: MSigDB 2026.2.Hs, BioCarta pathways
Description: Lectin Induced Complement Pathway. The complement cascade of proteolytic factors involved in cellular lysis can be initiated by several different factors, including antibody-dependent and antibody-independent recognition of infectious organisms. In the lectin-induced complement cascade, carbohydrates on the surface of microbial cells activate the complement cascade by binding to mannan-binding lectin (also called the mannan-binding protein, Mbl/Mbp). Mbp is an acute phase serum protein whose expression is induced by microbial infection. The binding of Mbl to microbial ligands activates the Mbl associated serine proteases Masp1 and Masp2, triggering the cleavage of C2 and C4 to create C4bC2a, a C3 convertase that cleaves large numbers of C3. Masp1 and Masp2 are similar to the C1 protease in the classical complement pathway. Once formed the C3 convertase cleaves and activates the remaining complement factors leading ultimately to formation of a pore in the bacterial membrane by the membrane attack complex (MAC) that lyses the bacterial cell. The lectin-induced pathway also appears to play an important role of the activation of phagocytotic cells by infection. Although the initiating event activating the complement cascade is distinct in the lectin-induced pathway, from the C3 convertase onward the lectin induced complement pathway is the same as the classical complement pathway. Since antibodies are not required in the lectin-induced pathway, this aspect of the immune response is part of the innate immune response. The importance of this pathway to the immune response has been demonstrated by the identification of children and adults with little or no Mbl who lacked normal phagocytotic responses and are highly susceptible to infection.

Members (13):
- C2 (complement C2)
- C3 (complement C3)
- C4A (complement C4A (Chido/Rodgers blood group))
- C4B (complement C4B (Chido/Rodgers blood group))
- C4B_2 (complement component 4B (Chido/Rodgers blood group), copy 2)
- C5 (complement C5)
- C6 (complement C6)
- C7 (complement C7)
- C8A (complement C8 alpha chain)
- C9 (complement C9)
- MASP1 (MBL associated serine protease 1)
- MASP2 (MBL associated serine protease 2)
- MBL2 (mannose binding lectin 2)
